adenylosuccinate lyase deficiency
Homo sapiens, GenCC gene-disease validity submissions

Identifier: MONDO:0007068

Genes (1):
- ADSL (adenylosuccinate lyase): definitive (autosomal recessive, ClinGen) PMID:10888601 PMID:18524658; strong (autosomal recessive, Labcorp Genetics (formerly Invitae)) PMID:10888601 PMID:20177786; supportive (autosomal recessive, Orphanet) PMID:18524658; definitive (autosomal recessive, G2P) PMID:6150139 PMID:9545543; 1 more
